Organism: Caenorhabditis elegans
Source: WormEnrichr library RNAi Phenotypes WormBase 2018
Set type: genes associated with a phenotype

Genes (85):
R05D3.12, ego-1, snf-10, C50E10.2, meg-1, T27A8.3, mppe-1, R13A5.7, F53B6.5, eef-1A.1, gasr-8, meg-2, vrk-1, spig-1, puf-8, ekl-1, K12H4.3, fzr-1, E02H1.1, Y47G6A.9, gck-1, T20B12.7, pno-1, gld-1, F55F8.2,
hlh-2, W04D2.4, pola-1, pab-1, C52E4.12, rgr-1, smc-4, bir-2, Y71F9B.6, F57B9.8, gcy-33, efl-1, E03H4.8, T19A6.4, drh-3, map-2, grl-17, gtf-2H1, F26E4.7, met-2, cec-7, set-22, dcaf-13, Y65B4A.8, mff-2,
T10B5.3, rpl-11.1, toe-1, let-716, rpl-11.2, gpx-1, hmg-4, pap-1, F02E9.3, Y54E10A.6, daf-2, wdr-12, nath-10, B0511.19, csr-1, zwl-1, C48E7.1, txt-17, spk-1, rbx-1, ZK1127.5, ddb-1, top-3A, gck-3, byn-1,
clec-205, mes-2, cyl-1, nst-1, C52E4.7, mrg-1, C47E8.11, nlp-48, F45E12.5, pro-1

Gene set: fewer germ cells WBPhenotype:0000684
